Organism: Homo sapiens
Source: ChEA3 tissue library, endocrine glands
Content: genes co-expressed with the factor in samples of this tissue

Co-expressed genes (300):
UBQLN1, GAPVD1, ILRUN, ARIH1, HECA, AC004980.7, EIF5, KLHL11, RAB8B, ZBTB21, PUM1, PSEN1, MKLN1, NUFIP2, PPP1R15A, MED23, AGFG1, LAMP2, RRAGD, WDR49, ZFYVE1, PPM1AP1, KLHL15, SOCS4, MFAP3,
SKIL, FRYL, CTD-2561J22.2, SGPP1, SOS2, ARHGAP5, AC004980.10, ZNF433, ZNF35, PAQR3, RLF, RRN3, IP6K1, SYNJ1, ZBTB11, DYRK1A, RCOR1, MEX3C, TET3, FBXO33, ZNF441, ODC1, ADAM20, ELL, MXD1,
NUP153, MTND5P26, SLC19A2, MORC3, THAP12P3, ZBTB34, YWHAG, CELF1, YES1, SEC24A, SLC7A5P2, GNA13, HBP1, RBM15, PEAK1, ZNF887P, SMURF1, ZNF805, GATAD2B, ADCY10, ZNF844, RBM24, PANK3, FOXJ3, NUP58,
PDE12, LINGO3, LSMEM1, RASAL2, NEU1, CHIC1, SLC6A8, ATG14, RPRD1B, KCTD7, ATXN1L, RP11-1070B7.2, ATG4D, MYSM1, MTND4P32, MARK2P8, CTD-2540L5.9, ZNF878, BRAF, ARL5B, FERMT2, INSYN2A, BTBD1, CSAG1, MIA,
LCORL, KCTD9, IFRD1, CHUK, DHX8, KPNA4, ATG2B, CHD1, ZNF473, AKAP17BP, SON, CBL, MBNL1, FBXO30, SCYL2, SIRT1, GPC5, MAGEA2, SMG1, ARHGAP12, RP11-753G20.2, RP11-814E24.1, RP11-1070B7.3, ZKSCAN8, RALGAPA1P1,
ZNF317, SAMD8, CSAG4, C2orf66, UBE4A, UBXN7, TRAPPC6B, KDM6A, TAF9, PWWP2A, MAGEA2B, LEMD3, HDGFL1, XKR6, SLC39A14, CHD8, LMTK2, USP36, NFAT5, PLSCR2, RP11-14I17.1, PNP, GPBP1L1, PTAR1, GPNMB,
ASH1L, NCR3LG1, SEC61A2, AHR, DIP2B, ZNF8-ERVK3-1, ZNF398, OR2W6P, CTD-2114J12.1, YOD1, SPATA31F1, ZNF324, CCNT1, ZNF136, PI4K2A, ZNF654, MTCYBP32, WNT16, CFHR3, VCX3A, CDKN2AIP, TMEM38B, AKAP9, RLIM, SLK,
GABPA, UHRF2, HMGB1P14, JADE3, CNOT4, ZNF800, SAR1A, RBM27, MCM7, HACD2, KCNG2, ANKRD17, LPIN2, ZNF394, VGF, ALKBH1, LIN54, ZNF300, SMG1P3, HECTD2, TRPM7, KLHL26, HIF1A, PPM1D, LRRC66,
LTN1, SCAF8, RBM33, MARK2P17, RP11-393I2.2, ZNF625-ZNF20, B3GNT5, MAGEA12, PTGS2, MAGEC2, SMCR8, ZNF680P1, TXNDC16, NFIL3, FRAT2, GARRE1, RNF114, TUBB2A, DIS3, MEX3B, TMPPE, KLHDC10, SCML1, PAGE2, REV3L,
PCDH10, EAF1, KCNG3, CTB-16J4.1, BAZ1B, SBNO1, SPAG9, PPP1R15B, POLR3D, FHIP2A, KYAT1, CDK2, UBR4, TPST1, NOTCH2, RBBP4, GPR3, MOB1A, AFTPH, ZNF207, WDR26, AMD1, ZNF44, GUCY2F, PPP1R12A,
MTPN, RPL21P121, PPP2R1B, SRPK2, ZNF263, BRAP, ETF1, RP11-157K17.5, RP4-814D15.1, EEF2, USP12, PPTC7, SRFBP1, HRK, CLTC, RELT, LGALS8, SHOX2, MED21, C9orf153, TUT7, C4orf46, TRIM62, RP13-228J13.6, MTCO2P19,
TET2, MTATP6P19, ZNF292, CTDSPL2, MAGEA3, ARL13B, TMBIM6, CTBP2P8, MAP3K19, VCPKMT, USP24, ZNF782, IFIT2, MAP7D2, CEND1, ADNP2, ADAM21, FOXO3, KCNE4, NOTCH2NLA, CHD2, RPS6KA3, RHEB, ZNF367, TNFAIP6

Transcription factor: MEF2A (myocyte enhancer factor 2A)
